Organism: Homo sapiens
Source: Enrichr library Rummagene transcription factors
Set type: gene sets mined from supplementary tables of open-access papers
Resource: https://rummagene.com/

Genes (43):
PCDHB8, ATOH1, PCDHGA5, SPRY4, APBB3, PCDHB10, ADAM19, LIN54, DPYSL3, SH3TC2, PAM, PCDHA11, FAM170A, HAVCR1, CPZ, PJA2, PCDHB12, PCDHAC1, TSLP, PCDHB9, GRID2, PCDHA13, PCDHB16, CTNND2, SOX30,
EBF1, AFF1, PPARGC1B, BRD8, PCDHB13, PCDHB11, CSNK1G3, PTPN13, LPCAT1, SLC12A7, FBXL17, SLC12A2, FTMT, FAT2, MACROH2A1, WDFY3, DNAH5, SLC27A6

Set: PMC10315050-12920 2023 1588 MOESM2 ESM.pdf-27-THAP9 THAP9
Study: PMC10315050
